Organism: Homo sapiens
Source: MSigDB 2026.2.Hs, GO biological process

Members (44):
RGS2, CPS1, GJA5, FBN1, ADORA2A, AGTR2, S100A1, UCN, ADRA2A, ADRB2, F2RL1, CASR, KCNMA1, KLF2, EDNRB, PPARD, MIR138-1, ITGA1, SCARB1, SOD1, BDKRB2, TRPA1, TNF, DRD1, INS,
SRC, ADORA1, MRGPRD, MIR153-1, PECAM1, NOS3, KNG1, NOS1, ADRB3, PRKG1, GAB1, CALCA, GPER1, PTGIR, KAT2B, ADORA2B, ADRB1, PTPN11, SOD2

Gene list: GOBP_VASODILATION
vasodilation
Exact source: GO:0042311
